Organism: Homo sapiens
Source: singleCellBase
Tissue: Skin

Markers, PMID 31425970 (10):
- APOE (apolipoprotein E)
- CA2 (carbonic anhydrase 2)
- DMKN (dermokine)
- DSG1 (desmoglein 1)
- IFI27 (interferon alpha inducible protein 27)
- KRT1 (keratin 1)
- KRT10 (keratin 10)
- KRTDAP (keratinocyte differentiation associated protein)
- LGALS7 (galectin 7)
- LGALS7B (galectin 7B)

Cell type: Suprabasal 2, Skin
Papers: Single-cell RNA sequencing reveals cell type-specific HPV expression in hyperplastic skin lesions
